# CHEMBL80611

Organism: Homo sapiens
Source: DSigDB
Evidence: PubChem bioassay activity

Targets (1):
- JAK2 (Janus kinase 2): irf1 Inhibition [Ba/F3 cells] (IC50) 0.84 uM; JAK2V617F Inhibition (IC50) 0.91 uM; irf1 Inhibition [HEL cells] (IC50) 1.13 uM
